LHX3 (LIM homeobox 3)
Homo sapiens, ChEA3 tissue library, muscle

Content: genes co-expressed with the factor in samples of this tissue

Co-expressed genes (300):
CDT1, PLAC1, CSNK1E, HMX1, PRR35, CBY2, AGBL5, SP9, RP11-361A23.2, CDC25A, CDC7, RAC3, LIG1, HEY1, RAD54L, MYT1, HNRNPA1, CDCA5, FANCA, HNRNPA1P73, TP53, FOXG1, TCOF1, RCC2, E2F2,
TICRR, NLE1, YARS1, POLD1, CRYGD, EEF2, MYBL2, CDCA7, ZIC5, RANGAP1, NHLH2, HDAC1, ZIC3, HOXB8, RPS2, RECQL4, FBL, RNF40, PHGDH, RRP1B, MCM7, CARMIL2, RNASEH2A, EXO1, NEMP1,
FOXRED2, BARHL2, AP000344.4, FOXA3, ZIC2, PMAIP1, TROAP, KRTAP19-1, NKX2-8, H3C9P, THOC3, LMX1B, ESPL1, BEND4, KCNK5, SMARCD1, KHDRBS1, PRR14, SSRP1, GRK6, RPL7A, SNRPB, SULT4A1, DTL, EDARADD,
NCAPD3, BLM, ASF1B, TONSL, GATA2, ZNF503, H1-0, SEPTIN3, FOXM1, FANCG, MIEF1, RADX, CAD, SLC7A3, RPS4X, RPL18, KHSRP, RPL36A, RFC2, TIMELESS, MCM2, USP1, CASP2, NUDT10, PSAT1P1,
MNX1, SPDYC, HNRNPA1P13, RFC5, CKMT1A, RP11-547M24.1, MAD2L1, POLDIP3, FOXC1, HELZ2, MIS18A, PACC1, MEN1, RPL4, FANCD2, PRDM13, CDK2, CDC6, GAD1, DHRS2, CEP72, RPL8, ANP32B, PKMYT1, TTLL12,
ORC1, TOP1MT, CDX2, SF3B2, DDX12P, RMI2, RAD51AP1, CHTF18, DLL3, HOXD13, NUP205, KCNG3, FANCI, RNF138, NMU, SMIM45, GFI1, MGAT5B, HOXB9, DNMT3B, NUP160, SESN2, RPSA, PTBP1, YTHDF2,
F12, RHOV, ZNF473, MAD2L2, FGF20, CBX2, HMGN2, NT5C3B, TUBB8B, CKMT1B, SCML2, TOMM20, BORA, ZDHHC18, PAX2, JPT2, MCM4, DSG2, IFT56, PRSS16, TYMS, DEPDC1B, TRIM11, EEF1G, MAPK8IP2,
CENPH, ATXN2L, E2F6P4, PODXL2, ZWINT, MCM10, RUMY4, OTX1, DLX4, UPF3B, NKX2-4, PRAC1, RFC3, CTBP2, GINS1, EIF3D, SHISA5, PCNA, DHX33, RP11-599J14.2, ISL2, SIGMAR1, H2BW1, RAB6D, NUSAP1,
PRPSAP2, DCLRE1A, NCAPD2, RHEBL1, PASK, HMGN1, TRGJ1, TRGJ2, HASPIN, TACC3, RPS7, RP11-111A24.1, PLK1, TTLL8, IQGAP3, MAGEA2B, MAGEB18, RFWD3, NUAK2, DNAAF11P1, SNRPA, SFTA3, NCAPG2, FBXO5, HOXA1,
GART, TP73, BEX5, LBR, CDK1, CHAF1A, LMNB1, GDI1, POLR2A, KIF2C, RP11-746P2.3, RBM11, ASNS, SPAG5, BIRC5, SLC32A1, HOXB6, NUP62CL, CCT4, EPOP, MYO3A, XPO5, EZH2, KIF5C, RP5-862P8.2,
PPP1R8, PYGL, DMBX1, CDC25C, DNMT1, CNOT6, PUSL1, PIP5K1A, TUBB2B, KRTAP4-4, MAP7D2, PABIR2, CAMKV, HOXB13, AURKB, FOXI3, RUMY2, SF3A2, EME1, NCAPH, CBS, ADAR, TMPO, BHLHE23, MOV10,
TRAIP, ANKRD34B, TVP23C-CDRT4, CDC45, MESP2, RPL5, PRKCSH, RP4-673D20.5, NASP, GPRIN1, NUP188, PAICS, SOX21, DHFR, CDC20, SPIN4, SNRNP200, KCNQ2, BRD2, HBQ1, NKX2-2, GLB1L2, NKRF, EN2, SF3B3
